ACTH Syndrome, Ectopic
Rattus norvegicus, Rat Genome Database disease ontology annotations

Symptom complex due to ACTH production by non-pituitary neoplasms.

Identifier: DOID:9001173
Synonyms: Ectopic ACTH Syndromes
Parent terms: is a Paraneoplastic Endocrine Syndromes
Evidence codes: ISO sequence orthology

Genes annotated directly (1):
- Pomc (proopiomelanocortin): ISO from CTD PMID:1459535
